1,4-alpha-glucan branching enzyme activity
Candida albicans SC5314, Gene Ontology annotations

Catalysis of the transfer of a segment of a (1->4)-alpha-D-glucan chain to a primary hydroxyl group in a similar glucan chain.

Identifier: GO:0003844
Synonyms: 1,4-alpha-D-glucan:1,4-alpha-D-glucan 6-alpha-D-(1,4-alpha-D-glucano)-transferase activity; 1,4-glucan-6-(1,4-glucano)-transferase activity
Parent terms: is a hexosyltransferase activity
Aspect: molecular function
Evidence codes: IBA biological aspect of ancestor; IMP mutant phenotype

Genes annotated directly (1):
- GLC3 (1,4-alpha-glucan branching enzyme): enables, IMP PMID:36840583; IBA
